# cerebellar granular layer structural organization

Organism: Canis lupus familiaris
Source: Gene Ontology annotations
Aspect: biological process
Evidence codes: IEA electronic annotation

The process that contributes to the act of creating the structural organization of the cerebellar granule layer. This process pertains to the physical shaping of a rudimentary structure. The granular layer is the innermost layer of the cerebellar cortex. This layer contains densely packed small neurons, mostly granule cells. Some Golgi cells are found at the outer border. Granule neurons send parallel fibers to the upper molecular layer, where they synapse with Purkinje cell dendrites. Mossy fibers from the pontine nuclei in the white matter synapse with granule cell axons, Golgi cell axons and unipolar brush interneuron axons at cerebellar glomeruli in the granule cell layer.

Genes annotated directly (1):
- KIF14 (kinesin family member 14): involved in, IEA

Identifier: GO:0021685
Synonyms: cerebellar granular layer structural organisation
Parent terms: is a anatomical structure arrangement; part of cerebellar granular layer morphogenesis; part of cerebellar cortex structural organization
